GO term: phosphatidylglycerol binding
Species: Mus musculus
Database: Gene Ontology annotations
Description: Binding to phosphatidylglycerol.
Identifier: GO:1901611
Parent terms: is a phospholipid binding; is a anion binding
Child terms with annotated genes: cardiolipin binding (16)
Aspect: molecular function
Evidence codes: IEA electronic annotation; ISO sequence orthology; ISS sequence or structural similarity

Genes annotated directly (4):
- Anxa13 (annexin A13): enables, IEA; ISO
- Pitpnc1 (phosphatidylinositol transfer protein, cytoplasmic 1): enables, ISO
- Pltp (phospholipid transfer protein): enables, IEA; ISO
- Sftpd (surfactant associated protein D): enables, ISS; IEA; ISO

Further genes annotated to more specific terms (16):
- Uqcc3 (ubiquinol-cytochrome c reductase complex assembly factor 3)
- Irgm2 (immunity-related GTPase family M member 2)
- Rpe65 (retinal pigment epithelium 65)
- Mme (membrane metallo endopeptidase)
- Spata18 (spermatogenesis associated 18)
- Ckmt2 (creatine kinase, mitochondrial 2)
- Gsdme (gasdermin E)
- Ucp1 (uncoupling protein 1 (mitochondrial, proton carrier))
- Gsdmd (gasdermin D)
- Irgm1 (immunity-related GTPase family M member 1)
- Atp8b1 (ATPase, class I, type 8B, member 1)
- Nme4 (NME/NM23 nucleoside diphosphate kinase 4)
- Plekhn1 (pleckstrin homology domain containing N1)
- Stoml2 (stomatin (Epb7.2)-like 2)
- Igtp (interferon gamma induced GTPase)
- Opa1 (OPA1, mitochondrial dynamin like GTPase)
